# Microvillus

Organism: Homo sapiens
Source: Harmonizome dataset COMPARTMENTS Text-mining Protein Localization Evidence Scores 2025
Set type: cellular component
Association: protein-cellular component associations from automated text-mining of biomedical literature
Measurement: association by text-mining

Thin cylindrical membrane-covered projections on the surface of an animal cell containing a core bundle of actin filaments. Present in especially large numbers on the absorptive surface of intestinal cells. (Gene Ontology, GO_0005902)

Genes (1000):
EZR, RDX, TJP1, MSN, SLC9A3, ESPN, OCLN, NHERF1, FZR1, CDHR2, MYO1A, MYH14, CDHR5, CLDN7, RPE65, EGF, CLDN1, MUC2, TRPM5, FSCN1, MYO5B, TNF, MYO7B, IL6, INS,
IL1B, RLBP1, LGR5, EPS8, NHERF2, ST8SIA2, ICAM1, ANKS4B, MYO7A, ANPEP, LRP2, FN1, CDC42, CD44, TGFB1, USH1C, CTNNB1, PXDNL, GNAT3, PLS1, PODXL, MUC1, SLC5A1, CDH23, IFNG,
SELPLG, CD4, CEACAM5, GAPDH, PLCB2, GLDN, IL10, PCDH15, SELL, CFTR, DNAH8, RAB11A, DPP4, KRT19, KRT18, SLC15A1, CLDN2, BEST1, MYO15A, CXCL8, LCT, TJP2, MUC5AC, PROM1, STX3,
EPCAM, RHOA, RSPO1, CASP3, AKT1, WHRN, KRT7, STX2, MINDY4, GCG, WAS, VIL1, CLDN3, NOG, CLDN4, TLR4, PTPRC, EPB41, SELENOP, DCLK1, CD8A, SRC, MUC4, WASL, ABCB11,
STK10, KRT8, RRH, RAB8A, CDX2, GAST, EGFR, ATOH1, OMP, PYY, CALM3, CD9, CALML4, CHGA, CALML3, CALML5, SCIN, CALML6, TP53, TAS1R3, SELE, PECAM1, ABCC2, IL4, F11R,
VCAM1, SLC26A3, USH1G, KRT5, SOX9, PIGR, ANXA5, SLC2A2, CCL2, GSN, BAIAP2, AQP5, CUBN, POU2F3, CNTNAP1, LTF, IL1A, CALB2, CFL2, AOC1, FABP2, ICAM2, MYO6, VCL, ITGB2,
NFASC, ALPP, PIK3CG, MUC17, SFTPC, FGF7, PIK3CA, ERVW-1, IL2, IGF1, ACE2, CLSTN1, KRT20, PPP1R9B, TLN1, PIK3CB, CD34, PALS1, MARVELD2, REG3G, MYO3A, CNTN1, MGAM, MERTK, CYP3A4,
BAIAP2L1, ABCG2, NPHS1, TG, TLN2, CTRB2, MMP9, CTRB1, FGF10, TLR2, SLC9A2, SST, BCL2, SCT, ATP8B1, WT1, WNT3A, IZUMO1, IL13, CDH5, PATJ, VILL, SOX2, TAS1R2, PCNA,
CDH2, GP2, CRB3, TMC1, TFRC, MUC5B, ERVFRD-1, FOXJ1, OPN4, STX1A, NF2, ESR1, MTOR, TJP3, SCARB1, GPT, FGF4, FLNA, LGALS4, PDZK1, TFF3, AGXT, PFN4, TRIM26, PFN3,
NEUROG3, GFAP, CD81, CLIC5, ABCB1, VASP, SLC10A2, MYC, NRCAM, TAC1, PDPN, IL22, LAP3, TRPV6, BMP4, TAS1R1, FGF9, IL18, HCLS1, PKD2L1, MYO3B, RNF7, ACE, CLIC6, ERV3-1,
PFN1, CSH1, CTTN, STXBP2, MUC13, FLNB, ATP4A, MUC16, TBC1D10A, KRT3, SPIB, NFKB1, STAT3, VWF, PAX6, FGF8, MAPK3, AQP2, ATP12A, MYD88, NTAN1, SLC2A1, OLFM4, CSH2, PTRH2,
NCK1, EPS8L2, CXCL12, GPX2, TLR5, KCTD11, CAV1, GHRL, SLC12A1, FOXA2, CXXC1, RAB5A, TWF2, FGF3, CLDN5, NR1H4, STK26, SHH, SCARB2, SCRIB, AQP7, FGF5, GPX3, PLS3, SLC9A1,
LRAT, FGF20, CD36, POU5F1, GPX6, MMP2, FGF18, FGF17, MYO1B, GPX7, PGR, NKX2-1, GPX5, SCGB1A1, CXCR4, FGF16, GNAO1, FSCN2, GPX8, TMC2, FGF22, NANOG, HSPA4, FGF6, HSPG2,
ABCA4, FFAR2, ITGB1, PLEK2, TREH, LEP, OPN3, ZP3, MYO10, SLC12A2, RGL4, CCL20, DNTT, AQP9, PARD3, VTN, PRKACB, TMPRSS2, LHFPL5, PRKACG, PAX8, ANO2, HIF1A, PLEK, CGN,
CA2, CD63, CSF2, MYO5A, IFT88, SLC2A5, GLB1, ANXA2, ERBB2, MUC20, ENO2, CD68, CYCS, SERPINA1, CIB2, CXCL1, GOT2, SPTBN4, ANO1, FOXP3, SLC16A8, NOD2, PTEN, OTX2, PAX2,
AMN, ABCB4, FLNC, ESPNL, CCL21, KIT, PTGS2, LCN2, GUCA2B, IL5, ENG, MUC6, TRIOBP, SPACA6, AVPR2, KLF4, AQP8, THY1, TMIGD1, ANK3, LAMP1, KRT14, DAB2, SOX17, PXDN,
PRL, PPIG, GLMN, AMY2A, ARL13B, GLG1, PRKCA, SNAI1, POMC, ARF6, SLC12A6, JUN, ADGRV1, CPAMD8, SLC4A4, CCL5, SYP, PCDH11X, CXCL10, CRB2, C3, SLC4A2, COBL, LCK, NES,
FFAR3, ITGAX, AVIL, MPO, HMOX1, ITGAM, PNLIP, CD2, MSLN, SFTPB, ACTG1, SLC11A2, CLDN19, CD86, SPDEF, KDR, RABIF, GJA1, SERPINF1, BAX, ACTN4, SLCO1A2, FGF13, ERLN, BSG,
AQP3, NECTIN1, CD55, APOE, SLCO6A1, NPC1L1, WASF2, NPHS2, CASP1, USH2A, HAVCR1, ENPEP, NGF, TGFA, CLCA1, NPEPPS, TTC7A, FUT4, CTNND1, RDH5, CD24, CCND1, IZUMO1R, LYZ, CLDN15,
ALPL, APOB, PACSIN2, ZAP70, UPK3A, SLC4A5, SLCO2B1, GATA3, SDC1, CD40, TOX4, CLU, AMY1B, PIK3C3, MCAM, PTGER4, DLC1, STRC, GPSM2, RHOG, RBP3, TMPRSS15, SLC12A3, ITGAL, MGAM2,
AFDN, ITGAE, MYO5C, FOS, KRT12, KRT4, WNT5A, CRX, TRPV4, MITF, UMOD, TMEM95, CYP7A1, ARHGDIA, AMPH, AMY2B, HLA-G, SLC16A1, PPARG, BIN1, PITPNM1, ROCK1, INSR, GPBAR1, EDN1,
OXT, CASP8, PLG, RSPO3, SH2D3C, IL33, MADCAM1, RCVRN, MMP7, MYH7B, GUCA2A, PGF, CHAMP1, PRKCZ, CNGA2, HBEGF, TLR3, PRPH2, PDZD7, CX3CR1, SLC10A1, ACKR2, CASP9, SLC27A4, TNFSF11,
SLC6A19, VSX2, TFF2, HOXA10, CTSD, NTS, PLCD1, KCNJ13, ASCL2, CYBRD1, FCGRT, MYH1, MYH9, SYK, ITGA6, SLC26A4, EEA1, SLC4A7, MUC12, IFNA1, PPY, PARD6B, NT5E, TIMP1, STK11,
CCL3, CDHR1, SLC3A1, CD80, SNX9, TYR, BDNF, CCL4, SLC22A2, CD58, POU4F3, DES, KNG1, NR1I2, CCR5, ARRB1, CLDN8, CTSB, NCAM1, YAP1, SUCNR1, ENTPD2, JAG1, CCL19, TSLP,
THBD, FURIN, CLIC4, LYVE1, SLC2A3, GLP2R, ABCG5, NTRK1, TPRN, CSF3, TRPC6, ITPR3, LIF, PRICKLE2, ABCC3, AJM1, FASLG, GNAQ, CCR9, FLT1, NANOS3, MYH15, FABP1, LOX, GCM1,
MRLN, ALCAM, ABCC4, POTEF, MAMDC4, PDGFRB, OTOG, FUT2, B2M, UPK2, CTSS, KRT13, UPK1B, ARHGAP17, SLC22A8, SMAD4, PTK2, GJB2, MT1E, LLGL1, NOTCH1, SLC51B, CCR7, CELSR1, SIX2,
ITGAV, VIM, RAC2, GATA6, LOC124905743, GLUL, MYH10, IGF2, LPAR5, MARVELD3, NOD1, S100G, OGA, CCN2, DMBT1, S100A8, ZP2, JAM3, CD19, CDX1, SLC9A4, ACTN1, SLTM, GSK3B, ARRB2,
RAB10, GATA4, IL25, CDKN2A, SLC9A8, REG3A, EYS, C1QTNF1, IFNB1, SLC5A2, NFE2L2, TLR9, CLDN10, CXCR2, GDF9, HSP90AA1, SLC15A2, CLDN6, DKK1, TERT, SLC4A10, GRB2, IGSF8, CXADR, PRICKLE4,
PRX, HPRT1, UGT1A1, PDGFRA, SLC4A11, TMIE, SLC38A2, ITGB4, NPY, SLC16A3, CCL25, IL11, PKD1, KCNJ10, FCGR3B, CALB1, DEFB4A, MMP3, GFI1, UTRN, NLRP3, PRICKLE3, RNF112, TECTB, STRADA,
DIAPH3, TRPV1, CFH, CD46, HOPX, GGT6, ESR2, FABP6, RPGR, CSRP1, PMEL, SCNN1G, NEXN, ANK2, FOXI1, CD28, SNAI2, CD151, CD59, SERPINE1, CD274, SPI1, MYO1E, BAIAP2L2, UGT1A6,
CASR, NEUROD1, CA4, UCMA, TMOD4, UPK1A, CEACAM1, BCL2L1, AXIN2, PDE6B, NFKBIA, SLC35A2, AHR, UGT1A10, CYP1A1, PPARA, LIN7A, PTK2B, SLC51A, CLDN11, ALPG, ELANE, UGT1A7, NID1, DEFA5,
KRT17, UGT1A8, PTGFRN, VSTM5, UGT1A4, SLCO4A1, IGF1R, RAB35, ASTL, HNF1A, BECN1, PRPF31, ADRB2, ROM1, MYO1D, VAV1, MORN4, DIAPH1, ABCA3, KIF3A, ANXA13, LDLR, PRG2, MEP1B, L1CAM,
MSI1, IQGAP1, ZNF395, TLR1, SYNPO, LALBA, FUT7, DVL1, TRPV5, ZEB1, MTTP, CEP290, HSP90AB1, EMX2, SLC26A6, LIPF, ADAM17, IL15, DIABLO, CLDN12, NR2E3, ATP1A3, DNM2, CYP2E1, LAMP2,
DGAT1, PTPRH, WIPF1, ANXA1, ASGR1, IFT20, HPGDS, TECTA, COL8A2, IL7, ZP4, GRK1, ATP1A4, PRICKLE1, GJB1, PLAU, CCR2, GDNF, DMD, RBP1, CLDN14, CTSL, ANLN, KCNA1, LCP2,
RHOU, STAT1, APOA1, ABCA1, PLAT, SLC2A4, GLP1R, RAB27A, AGRN, FCGBP, VANGL2, HSPA5, CYP2C9, SPTAN1, CLRN1, JAM2, SYNGAP1, BMP7, PKD1L3, CLCN5, PAEP, GOLPH3, MUC7, HCAR2, CXCL2,
SLC26A5, ALDH1A1, TUFT1, PGLYRP1, H3C7, THBS1, GGT7, ARMS2, HAMP, MMP1, H3-3B, ZG16, ICAM3, NOTCH2, SLC3A2, PRSS58, MUC15, NRL, SLCO1B1, HAS2, CD209, ARHGAP1, AGTR2, F3, ITGB3,
STK24, CYP2B6, DAG1, TGFB2, ABCF2, SERPINE2, LHX2, TIMP2, SLC5A11, CTRL, WNT3, ABI1, CYP1A2, SLC40A1, SLC34A1, SLC34A3, DSG2, KCNA3, MAPK8, IHH, KCNJ1, CXCL9, H3-5, H3-7, H3C13,
ADCY10, MARK2, FFAR4, EPX, CADM1, SMAD2, H3-4, DCN, CALHM1, FYN, PROX1, CXCL5, CD47, DLL1, SIX3, CEACAM6, ANXA6, AMOT, TSG101, EPS8L1, TEK, ATP7A, CAPZA2, STC1, WNT4,
SPTBN1, ANK1, ITIH4, AIF1, FGFR2, AGTR1, MFGE8, CDK1, GLI1, MEP1A, SLC12A7, ATG5, ITGA4, FGR, G6PC1, SLK, NPPA, CREB1, TOR1A, HAS3, EPS8L3, PLEC, PLCD3, GRK7, OCRL,
TBL1X, MMP14, SIRT1, ARR3, SMAD3, CA9, B3GAT2, SCNN1B, ABCC1, CXCL13, VANGL1, FGFR1, SLC5A8, CLCA2, TJAP1, CD40LG, UNC119, UCHL1, BMP2, CLCA4, PLCG1, FFAR1, CAPZA1, ERMN, SLC34A2

Link: http://amigo.geneontology.org/amigo/term/GO:0005902
